# versatility

Organism: Homo sapiens
Source: Harmonizome dataset GeneRIF Biological Term Annotations
Set type: biological term
Association: gene-biological term associations from literature-supported statements describing functions of genes
Measurement: association by literature curation

Genes (22):
- C1QA (complement C1q A chain)
- C1QB (complement C1q B chain)
- C1QC (complement C1q C chain)
- CYP2D6 (cytochrome P450 family 2 subfamily D member 6 (gene/pseudogene))
- FGF1 (fibroblast growth factor 1)
- FGF2 (fibroblast growth factor 2)
- FGFR3 (fibroblast growth factor receptor 3)
- GLTP (glycolipid transfer protein)
- KCNA2 (potassium voltage-gated channel subfamily A member 2)
- LY96 (lymphocyte antigen 96)
- NR3C1 (nuclear receptor subfamily 3 group C member 1)
- PLAG1 (PLAG1 zinc finger)
- POLI (DNA polymerase iota)
- PPIL1 (peptidylprolyl isomerase like 1)
- PRNP (prion protein (Kanno blood group))
- RAN (RAN, member RAS oncogene family)
- RIGI (RNA sensor RIG-I)
- RNF31 (ring finger protein 31)
- SNW1 (SNW domain containing 1)
- STIM1 (stromal interaction molecule 1)
- TLR4 (toll like receptor 4)
- TSLP (thymic stromal lymphopoietin)
